Set: Choline
Species: Homo sapiens
Database: Harmonizome dataset HMDB Metabolites of Enzymes
Description: A choline that is the parent compound of the cholines class, consisting of ethanolamine having three methyl substituents attached to the amino function. (Chemical Entities of Biological Interest Ontology, CHEBI_15354)
Link: http://www.hmdb.ca/metabolites/HMDB00097
Set type: metabolite
Association: protein-metabolite associations by manual literature curation
Measurement: association by literature curation

Genes (29):
- PLD2 (phospholipase D2)
- SLC22A1 (solute carrier family 22 member 1)
- ADH1B (alcohol dehydrogenase 1B (class I), beta polypeptide)
- SLC44A4 (solute carrier family 44 member 4)
- PLD6 (phospholipase D family member 6)
- ADH6 (alcohol dehydrogenase 6 (class V))
- PCYT1A (phosphate cytidylyltransferase 1A, choline)
- PLD4 (phospholipase D family member 4)
- PHOSPHO1 (phosphoethanolamine/phosphocholine phosphatase 1)
- SLC44A3 (solute carrier family 44 member 3)
- SLC5A7 (solute carrier family 5 member 7)
- CEPT1 (choline/ethanolamine phosphotransferase 1)
- CHKA (choline kinase alpha)
- ADH5 (alcohol dehydrogenase 5 (class III), chi polypeptide)
- SLC44A2 (solute carrier family 44 member 2 (CTL2 blood group))
- PLD3 (phospholipase D family member 3)
- GDE1 (glycerophosphodiester phosphodiesterase 1)
- GPCPD1 (glycerophosphocholine phosphodiesterase 1)
- ADH7 (alcohol dehydrogenase 7 (class IV), mu or sigma polypeptide)
- CHKB (choline kinase beta)
- CHDH (choline dehydrogenase)
- ACHE (acetylcholinesterase (Yt blood group))
- ADH1A (alcohol dehydrogenase 1A (class I), alpha polypeptide)
- ADH1C (alcohol dehydrogenase 1C (class I), gamma polypeptide)
- PLD1 (phospholipase D1)
- PCYT1B (phosphate cytidylyltransferase 1B, choline)
- SLC44A1 (solute carrier family 44 member 1)
- BCHE (butyrylcholinesterase)
- CHAT (choline O-acetyltransferase)
